Disease: laryngeal squamous cell carcinoma
Species: Xenopus tropicalis
Database: Alliance of Genome Resources disease annotations
Description: A laryngeal carcinoma that has material basis in squamous cells.
Identifier: DOID:2876
Synonyms: epidermoid carcinoma of the larynx; squamous cell carcinoma of larynx
Parent terms: is a squamous cell carcinoma; is a laryngeal carcinoma
Evidence codes: IEA electronic annotation

Associated genes (23):
- erbb3 (erb-b2 receptor tyrosine kinase 3): marker via orthology, IEA based on ERBB3 (Hsa)
- rela (RELA proto-oncogene, NF-kB subunit): marker via orthology, IEA based on RELA (Hsa)
- plcg1 (phospholipase C gamma 1): marker via orthology, IEA based on PLCG1 (Hsa)
- ada.2 (adenosine deaminase, gene 2): marker via orthology, IEA based on ADA (Hsa)
- erbb4 (erb-b2 receptor tyrosine kinase 4): marker via orthology, IEA based on ERBB4 (Hsa)
- cat.3 (catalase, gene 3): marker via orthology, IEA based on CAT (Hsa)
- map2k4 (mitogen-activated protein kinase kinase 4): marker via orthology, IEA based on MAP2K4 (Hsa)
- gpx1 (glutathione peroxidase 1): implicated via orthology, IEA based on GPX1 (Hsa) | marker via orthology, IEA based on GPX1 (Hsa)
- cdc73 (cell division cycle 73): marker via orthology, IEA based on CDC73 (Hsa)
- cat.2 (catalase, gene 2): marker via orthology, IEA based on CAT (Hsa)
- msh2 (mutS homolog 2): marker via orthology, IEA based on MSH2 (Hsa)
- cat (catalase, gene 1): marker via orthology, IEA based on CAT (Hsa)
- cdkn1a (cyclin-dependent kinase inhibitor 1A): marker via orthology, IEA based on CDKN1A (Hsa)
- mlh1 (mutL homolog 1): marker via orthology, IEA based on MLH1 (Hsa)
- ptger2 (prostaglandin E receptor 2): marker via orthology, IEA based on PTGER2 (Hsa)
- ada (adenosine deaminase): marker via orthology, IEA based on ADA (Hsa)
- egfr (epidermal growth factor receptor): marker via orthology, IEA based on EGFR (Hsa)
- xdh (xanthine dehydrogenase): marker via orthology, IEA based on XDH (Hsa)
- mmp2 (matrix metallopeptidase 2): marker via orthology, IEA based on MMP2 (Hsa)
- cttn (cortactin): implicated via orthology, IEA based on CTTN (Hsa)
- XB22062350 (provisional ortholog of N-acetyltransferase 2): implicated via orthology, IEA based on NAT2 (Hsa)
- erbb2 (erb-b2 receptor tyrosine kinase 2): marker via orthology, IEA based on ERBB2 (Hsa)
- foxl2 (forkhead box L2): marker via orthology, IEA based on FOXL2 (Hsa)
